Set: CPE
Species: Homo sapiens
Database: Harmonizome dataset Pathway Commons Protein-Protein Interactions
Description: carboxypeptidase E. This gene encodes a carboxypeptidase that cleaves C-terminal amino acid residues and is involved in the biosynthesis of peptide hormones and neurotransmitters, including insulin. It is a peripheral membrane protein. The protein specifically binds regulated secretory pathway proteins, including prohormones, but not constitutively secreted proteins. Mutations in this gene are implicated in type II diabetes. [provided by RefSeq, Jul 2008] (NCBI Entrez Gene Database, 1363)
Link: http://www.ncbi.nlm.nih.gov/gene/1363
Set type: interacting protein
Association: protein-protein associations from low-throughput or high-throughput protein-protein interaction data
Measurement: association by data aggregation

Genes (21):
UTP14A MED31 CHD3 INS ARF6 CCK BDNF POLDIP2 LRIF1 PRKAA1 NTS GTF3C1 UBC PMCH RPA1 RIF1 POLA2 TRH GAST GCG ROBO2
